Organism: Canis lupus familiaris
Source: Gene Ontology annotations
Aspect: molecular function
Evidence codes: IEA electronic annotation

Genes annotated directly (2):
- LCN2 (lipocalin 2): enables, IEA
- NAGLU (N-acetyl-alpha-glucosaminidase): enables, IEA

GO term: iron ion sequestering activity
Binding to an iron ion to prevent it from interacting with other partners or to inhibit its localization to the area of the cell or complex where it is active.
Identifier: GO:0140315
Parent terms: is a metal ion sequestering activity
